Organism: Rattus norvegicus
Source: Gene Ontology annotations
Aspect: molecular function
Evidence codes: IBA biological aspect of ancestor; IDA direct assay; IEA electronic annotation; ISO sequence orthology

Genes annotated directly (2):
- As3mt: enables, IDA PMID:11790780; IDA PMID:15276411; IEA; IBA; 1 more
- Hemk2: enables, ISO

GO term: arsenite methyltransferase activity
Catalysis of the reaction: S-adenosyl-L-methionine + arsenite = S-adenosyl-L-homocysteine + methylarsonate.
Identifier: GO:0030791
Parent terms: is a S-adenosylmethionine-dependent methyltransferase activity
